Organism: Homo sapiens
Source: Harmonizome dataset GeneRIF Biological Term Annotations
Set type: biological term
Association: gene-biological term associations from literature-supported statements describing functions of genes
Measurement: association by literature curation

Genes (279):
ABCA3, ABCB6, ACE, ACKR3, ACOT7, ADAMTS13, ADIPOQ, ADRA1B, ADRB2, AGT, AHR, AKAP8L, AKT1, ALDH16A1, ALDH7A1, AP2M1, APP, AR, ARF6, ARHGDIB, ATG4A, ATG4B, ATG4D, ATM, ATP6V1G3,
ATR, ATXN1, BACE1, BIRC5, BRCA1, C3, CALR, CAMP, CAT, CAV1, CCL5, CCR6, CD1D, CD1E, CD2, CD2BP2, CD36, CD44, CD55, CD63, CDC25B, CDH1, CDH5, CEACAM1, CFTR,
CHMP1A, CIDEB, CLN3, CLTCL1, CORO7, CTH, CTSK, CXCR3, CXCR4, DCUN1D1, DHX36, DUSP5, DUSP6, ECPAS, EGLN1, EGLN2, EPM2A, ESR1, ESR2, EWSR1, FBXO25, FCGR3A, FCGRT, FGF18, FGFR2,
FLT1, FMR1, FSD1L, FUS, FXN, GDNF, GFER, GIPR, GJA1, GP6, GRB2, GRIN2B, GZMB, H3-3A, HAMP, HDAC7, HJV, HLA-DRA, HLA-DRB1, HSPA4, HTT, HYCC1, IFI16, IGF2R, IL10,
IL13RA2, IL17A, IL5RA, IL6ST, ITGB2, ITM2B, KCNH2, KDR, KIR2DL4, KIT, KRAS, LAG3, LAMA3, LAMB3, LAMC2, LAPTM5, LBP, LEP, LHCGR, LIMK1, LORICRIN, MAP1LC3A, MAP3K14, MAVS, MECP2,
MET, MIR571, MIR652, MKNK1, MMP1, MMP12, MMP14, MMP25, MMP9, MTOR, MYO5A, MYO5B, NAA10, NANOG, NCOA6, NDN, NEDD4, NEDD4L, NEO1, NFKB1, NOP58, NOS1, NOS2, NOS3, NOX4,
NPC1, NPC2, NPM1, NPY, NR1I2, NRAS, NRG1, NUCLEOLIN, NUP98, OCLN, OLIG2, PARG, PDCD6IP, PDE10A, PDE3A, PDGFRA, PECAM1, PGF, PGR, PI4KB, PICK1, PINK1, PLAC1, PLCD1, PLCD4,
PLD1, PLSCR1, PML, POLDIP2, POU5F1, PPA2, PPARGC1A, PRKACA, PRKACB, PRKCA, PRKCI, PRKCZ, PRKD3, PRKDC, PTEN, PTGDR, PTGER2, PTGER3, PTGER4, PTPN6, RAB22A, RAB27A, RAB35, RAB3B, RAB3C,
RAB43, RAB7A, RACK1, RAN, RAPGEF1, RAPGEF3, RASGRP4, RGS4, RLIM, RPS6KB1, RRBP1, RRP9, S100A12, S100A6, SAG, SCAPER, SDC1, SEH1L, SENP3, SIRT1, SIRT3, SLC11A2, SLC1A2, SLC22A6, SLC22A9,
SLC40A1, SLC5A1, SMPD1, SNU13, SNX16, SOD1, SP1, SPARC, SPG21, SQSTM1, SREBF1, SST, STARD4, STIM1, STX3, TACC1, TBCE, TBP, TBX2, TBXA2R, TERT, TES, TFAP2C, TGFB1, TGM2,
THRB, TIMP2, TJP1, TLR2, TLR3, TLR4, TLR7, TLR8, TLR9, TMEM106B, TMEM9, TMPRSS6, TNF, TOLLIP, TOR1A, TP53, TRAF3, TRIM22, TRPM1, TRPM2, TRPM8, UBTF, VAMP3, VEGFA, VGLL4,
VPS4A, VSNL1, VWF, ZBTB16

Set: compartments
